GO term: regulation of ketone metabolic process
Species: Bos taurus
Database: Gene Ontology annotations
Description: Any process that modulates the chemical reactions and pathways involving any of a class of organic compounds that contain the carbonyl group, CO, and in which the carbonyl group is bonded only to carbon atoms. The general formula for a ketone is RCOR, where R and R are alkyl or aryl groups.
Identifier: GO:0010565
Parent terms: is a regulation of metabolic process
Regulates: regulates ketone metabolic process
Child terms with annotated genes: regulation of ketone biosynthetic process (16); regulation of fatty acid metabolic process (53); regulation of aldosterone metabolic process (6); regulation of bile acid biosynthetic process (6); regulation of retinoic acid biosynthetic process (1)
Aspect: biological process
Evidence codes: IEA electronic annotation

Genes annotated directly (1):
- PDK2 (pyruvate dehydrogenase kinase 2): involved in, IEA

Further genes annotated to more specific terms (75):
- NR1D1 (nuclear receptor subfamily 1 group D member 1)
- LOC100126230 (JY-1)
- FANCD2OS (FANCD2 opposite strand)
- APOA4 (apolipoprotein A4)
- UBR4 (ubiquitin protein ligase E3 component n-recognin 4)
- SIRT2 (sirtuin 2)
- PRKAG2 (protein kinase AMP-activated non-catalytic subunit gamma 2)
- BMP6 (bone morphogenetic protein 6)
- PDK1 (pyruvate dehydrogenase kinase 1)
- GPRC6A (G protein-coupled receptor class C group 6 member A)
- ANGPTL4 (angiopoietin like 4)
- BGLAP (bone gamma-carboxyglutamate protein)
- FGF19 (fibroblast growth factor 19)
- IRS1 (insulin receptor substrate 1)
- MLXIPL (MLX interacting protein like)
- CD74 (CD74 molecule)
- TRIB3 (tribbles pseudokinase 3)
- ADCK2 (aarF domain containing kinase 2)
- BRCA1 (BRCA1 DNA repair associated)
- LPGAT1 (lysophosphatidylglycerol acyltransferase 1)
- PPARG (peroxisome proliferator activated receptor gamma)
- PLIN5 (perilipin 5)
- TWIST1 (twist family bHLH transcription factor 1)
- AKT1 (AKT serine/threonine kinase 1)
- PROX1 (prospero homeobox 1)
- CSN1S1 (casein alpha s1)
- PRL (prolactin)
- ABCB11 (ATP binding cassette subfamily B member 11)
- PRMT3 (protein arginine methyltransferase 3)
- TYSND1 (trypsin like peroxisomal matrix peptidase 1)
- KCNMA1 (potassium calcium-activated channel subfamily M alpha 1)
- APOC2 (apolipoprotein C2)
- ETFBKMT (electron transfer flavoprotein subunit beta lysine methyltransferase)
- GDF15 (growth differentiation factor 15)
- ACADVL (acyl-CoA dehydrogenase very long chain)
- CLCN2 (chloride voltage-gated channel 2)
- DGKQ (diacylglycerol kinase theta)
- ERLIN1 (ER lipid raft associated 1)
- BCKDK (branched chain keto acid dehydrogenase kinase)
- CYP7A1 (cytochrome P450 family 7 subfamily A member 1)
- BMP5 (bone morphogenetic protein 5)
- IRS2 (insulin receptor substrate 2)
- GIP (gastric inhibitory polypeptide)
- NME1 (non-metastatic cells 1, protein (NM23A) expressed in)
- MAPK1 (mitogen-activated protein kinase 1)
- FABP5 (fatty acid binding protein 5)
- MLYCD (malonyl-CoA decarboxylase)
- ERLIN2 (ER lipid raft associated 2)
- PPTC7 (protein phosphatase targeting COQ7)
- PLA2G3 (phospholipase A2 group III)
- KIF12 (kinesin family member 12)
- MTLN (mitoregulin)
- PGK1 (phosphoglycerate kinase 1)
- KLHL25 (kelch like family member 25)
- GH1 (growth hormone 1)
- KAT2B (lysine acetyltransferase 2B)
- SLC45A3 (solute carrier family 45 member 3)
- SIRT5 (sirtuin 5)
- IL1B (interleukin 1 beta)
- APPL2 (adaptor protein, phosphotyrosine interacting with PH domain and leucine zipper 2)
- SIRT4 (sirtuin 4)
- LEP (leptin)
- EIF6 (eukaryotic translation initiation factor 6)
- APOA5 (apolipoprotein A5)
- DKK3 (dickkopf WNT signaling pathway inhibitor 3)
- SPSB1 (splA/ryanodine receptor domain and SOCS box containing 1)
- SIRT1 (sirtuin 1)
- LONP2 (lon peptidase 2, peroxisomal)
- NCOR1 (nuclear receptor corepressor 1)
- WNT4 (Wnt family member 4)
- ABCD2 (ATP binding cassette subfamily D member 2)
- ADIPOQ (adiponectin, C1Q and collagen domain containing)
- PTGS2 (prostaglandin-endoperoxide synthase 2)
- FGFR4 (fibroblast growth factor receptor 4)
- EGR1 (early growth response 1)
